Organism: Macaca mulatta
Source: Gene Ontology annotations
Aspect: biological process
Evidence codes: IEA electronic annotation

Genes annotated directly (2):
- TIFAB (TIFA inhibitor): involved in, IEA
- NEUROG1 (neurogenin 1): involved in, IEA

GO term: thorax and anterior abdomen determination
Specification of the central (trunk) regions of the embryo by the gap genes; exemplified in insects by the actions of the Kruppel gene product.
Identifier: GO:0007356
Parent terms: is a anterior/posterior pattern specification; part of zygotic determination of anterior/posterior axis, embryo
